# fulvestrant

Organism: Homo sapiens
Source: Harmonizome dataset GeneRIF Biological Term Annotations
Set type: biological term
Association: gene-biological term associations from literature-supported statements describing functions of genes
Measurement: association by literature curation

Genes (12):
MIR222, MIR221, PGR, TIMP1, GPER1, IRF1, ERBB3, STAT1, RELA, MED1, CDK6, ERBB2
